Organism: Mus musculus
Source: Gene Ontology annotations
Aspect: biological process
Evidence codes: IBA biological aspect of ancestor; IDA direct assay; IEA electronic annotation; IMP mutant phenotype; ISO sequence orthology; ISS sequence or structural similarity

Genes annotated directly (10):
- Pofut1 (protein O-fucosyltransferase 1): involved in, IEA; ISS; IBA; ISO
- Fut8 (fucosyltransferase 8): involved in, IEA
- Pofut3 (protein O-fucosyltransferase 3): involved in, ISO PMID:39775168
- Pofut2 (protein O-fucosyltransferase 2): acts upstream of or within, IMP PMID:20637190; IMP PMID:36721988 | involved in, IDA PMID:20637190; IDA PMID:33909046; IEA; ISS; 1 more
- Fut2b (fucosyltransferase 2B): involved in, IBA
- Pofut4 (protein O-fucosyltransferase 4): involved in, ISO PMID:39775168
- Slc35h1 (solute carrier family 35 member H1): acts upstream of or within, IDA PMID:20837470; IMP PMID:20837470
- Fut2 (fucosyltransferase 2): involved in, IBA
- Fut1 (fucosyltransferase 1): acts upstream of or within, IDA PMID:9355741 | involved in, IBA
- B3glct (beta-3-glucosyltransferase): acts upstream of or within, IMP PMID:36721988 | involved in, IDA PMID:33909046; IEA; ISO

GO term: protein O-linked glycosylation via fucose
A glycoprotein biosynthetic process starting with the covalent linkage of a fucose via an alpha-glycosidic bond to the oxygen atom of a serine or threonine side chain in a protein, which can be further elongated with the sequential addition of sugar units resulting in the formation of a protein O-linked glycan. This modification typically occurs within specific motifs, such as EGF-like or thrombospondin type-1 repeats.
Identifier: GO:0036066
Parent terms: is a protein O-linked glycosylation
